Organism: Gallus gallus
Source: miRDB v6.0
Method: targets predicted by MirTarget, scored from 50 to 100; a score above 80 is most likely real

Predicted targets, score 80 to 90 (4):
CCDC28A, BDNF, NDUFA4, MID1IP1

Transcript models since retired from RefSeq, score 80 or more (2):
XM_015274281, XM_015274282

microRNA: gga-miR-147
